# decreased circulating potassium level

Organism: Mus musculus
Source: Mouse Genome Informatics, Mammalian Phenotype annotations of single-gene genotypes

less than the normal concentration in the blood of this alkaline metallic element, the most abundant intracellular ion; anomalies in the extracellular (circulating) concentration have important implications for the function of excitable tissues, such as nerve and muscle

Genes whose perturbation gives this phenotype (43):
- 3425401B19Rik (RIKEN cDNA 3425401B19 gene): 3425401B19Rik<em2(IMPC)Ccpcz>/3425401B19Rik<em2(IMPC)Ccpcz>
- Abca17 (ATP-binding cassette, sub-family A member 17): Abca17<tm1b(EUCOMM)Wtsi>/Abca17<tm1b(EUCOMM)Wtsi>
- Adamts16 (ADAM metallopeptidase with thrombospondin type 1 motif 16): Adamts16<em1(IMPC)H>/Adamts16<em1(IMPC)H>
- Ak7 (adenylate kinase 7): Ak7<em1(IMPC)Ccpcz>/Ak7<+>
- Atp12a (ATPase, H+/K+ transporting, nongastric, alpha polypeptide): Atp12a<tm1Ges>/Atp12a<tm1Ges> PMID:9449685
- Brpf3 (bromodomain and PHD finger containing, 3): Brpf3<tm1a(EUCOMM)Wtsi>/Brpf3<+>
- Ccdc57 (coiled-coil domain containing 57): Ccdc57<tm1a(EUCOMM)Wtsi>/Ccdc57<+>
- Cdkl2 (cyclin dependent kinase like 2): Cdkl2<tm1b(EUCOMM)Hmgu>/Cdkl2<tm1b(EUCOMM)Hmgu>
- Chd7 (chromodomain helicase DNA binding protein 7): Chd7<Whi>/Chd7<+> PMID:36232804
- Clcnkb (chloride channel, voltage-sensitive Kb): Clcnkb<em1Haca>/Clcnkb<em1Haca> PMID:27421685
- Cps1 (carbamoyl-phosphate synthetase 1): Cps1<em1(IMPC)H>/Cps1<+>
- cri (cribriform degeneration): cri/cri
- Cybc1 (cytochrome b 245 chaperone 1): Cybc1<tm1a(KOMP)Wtsi>/Cybc1<tm1a(KOMP)Wtsi>
- Dusp4 (dual specificity phosphatase 4): Dusp4<tm1a(EUCOMM)Wtsi>/Dusp4<tm1a(EUCOMM)Wtsi>
- Exph5 (exophilin 5): Exph5<tm1b(EUCOMM)Wtsi>/Exph5<tm1b(EUCOMM)Wtsi>
- Gstcd (glutathione S-transferase, C-terminal domain containing): Gstcd<tm1b(EUCOMM)Wtsi>/Gstcd<tm1b(EUCOMM)Wtsi>
- Gy (gyro deletion region): Gy/Y PMID:15029877
- Hsd11b2 (hydroxysteroid 11-beta dehydrogenase 2): Hsd11b2<tm1Yko>/Hsd11b2<tm1Yko> PMID:10074485
- Il13ra2 (interleukin 13 receptor, alpha 2): Il13ra2<tm1b(EUCOMM)Hmgu>/Il13ra2<tm1b(EUCOMM)Hmgu>
- Il4i1 (interleukin 4 induced 1): Il4i1<tm1b(EUCOMM)Wtsi>/Il4i1<tm1b(EUCOMM)Wtsi>
- Ly6g6d (lymphocyte antigen 6 family member G6D): Ly6g6d<tm1b(EUCOMM)Hmgu>/Ly6g6d<tm1b(EUCOMM)Hmgu>
- Myl12b (myosin, light chain 12B, regulatory): Myl12b<tm1a(EUCOMM)Wtsi>/Myl12b<tm1a(EUCOMM)Wtsi>
- Myo6 (myosin VI): Myo6<em1(IMPC)Tcp>/Myo6<em1(IMPC)Tcp>
- Optn (optineurin): Optn<tm1a(EUCOMM)Wtsi>/Optn<tm1a(EUCOMM)Wtsi>
- Pdgfd (platelet-derived growth factor, D polypeptide): Pdgfd<em1(IMPC)Ccpcz>/Pdgfd<em1(IMPC)Ccpcz>
- Phb1 (prohibitin 1): Phb1<em1(IMPC)H>/Phb1<+>
- Phex (phosphate regulating endopeptidase homolog, X-linked): Phex<Hyp-2J>/Y PMID:15029877; Phex<Hyp-Duk>/Y PMID:15029877; Phex<Hyp>/Y PMID:15029877
- Pitpnm1 (phosphatidylinositol transfer protein, membrane-associated 1): Pitpnm1<tm1a(EUCOMM)Wtsi>/Pitpnm1<tm1a(EUCOMM)Wtsi>
- Ppp2r2b (protein phosphatase 2, regulatory subunit B, beta): Ppp2r2b<tm1a(KOMP)Wtsi>/Ppp2r2b<tm1a(KOMP)Wtsi>
- Pycr2 (pyrroline-5-carboxylate reductase family, member 2): Pycr2<m1J>/Pycr2<m1J> PMID:33734376
- Ralgapb (Ral GTPase activating protein, beta subunit (non-catalytic)): Ralgapb<tm1a(KOMP)Wtsi>/Ralgapb<+>
- Rhcg (Rh family C glycoprotein): Rhcg<tm1Ibmm>/Rhcg<tm1Ibmm> PMID:19020613
- Sik3 (SIK family kinase 3): Sik3<tm1a(EUCOMM)Hmgu>/Sik3<tm1a(EUCOMM)Hmgu>
- Slc25a21 (solute carrier family 25 (mitochondrial oxodicarboxylate carrier), member 21): Slc25a21<tm1a(KOMP)Wtsi>/Slc25a21<tm1a(KOMP)Wtsi>
- Slc26a3 (solute carrier family 26, member 3): Slc26a3<tm1Sole>/Slc26a3<tm1Sole> PMID:17001077
- Sms (spermine synthase): Sms<tm1a(EUCOMM)Wtsi>/Y
- Snx5 (sorting nexin 5): Snx5<tm1a(KOMP)Wtsi>/Snx5<tm1a(KOMP)Wtsi>
- Stk39 (serine/threonine kinase 39): Stk39<tm1.2Slin>/Stk39<tm1.2Slin> PMID:20813865; Stk39<tm2.1Arte>/Stk39<tm2.1Arte> PMID:25994507
- Tgfb1 (transforming growth factor, beta 1): Tgfb1<tm1Mki>/Tgfb1<tm1Mki> PMID:23503843
- Themis2 (thymocyte selection associated family member 2): Themis2<tm1a(KOMP)Wtsi>/Themis2<tm1a(KOMP)Wtsi>
- Tigit (T cell immunoreceptor with Ig and ITIM domains): Tigit<tm1.1(IMPC)Wtsi>/Tigit<tm1.1(IMPC)Wtsi>
- Tmem68 (transmembrane protein 68): Tmem68<tm1a(EUCOMM)Wtsi>/Tmem68<tm1a(EUCOMM)Wtsi>
- Ttll3 (tubulin tyrosine ligase-like family, member 3): Ttll3<tm1a(EUCOMM)Wtsi>/Ttll3<tm1a(EUCOMM)Wtsi>

Further genes annotated to more specific terms (11):
Cyp11b2, Kel, Scnn1b, Bsnd, Hnf4a, Cyp11b1, Slc12a3, Kcne1, Ca2, Wnk4, Atp6v0a4

Identifier: MP:0005628
Synonyms: decreased blood potassium level; reduced circulating potassium level
Parent terms: is a abnormal circulating potassium level; is a decreased circulating mineral level
Child terms with annotated genes: hypokalemia (12); decreased erythrocyte potassium level (1)
